Gene list: cyclic purine nucleotide metabolic process (GO:0052652)
Species: Drosophila melanogaster
Database: FlyEnrichr library GO Biological Process 2018
Set type: genes annotated to a Gene Ontology biological process

Genes (17):
Ac13E, rut, Ac78C, Gycalpha99B, CG43373, CG3216, CG31183, Ac3, Gyc32E, CG10738, Gyc89Db, CG34357, Gyc76C, Gyc89Da, Gycbeta100B, CG33958, Gyc88E
